Disease: nephroma
Species: Homo sapiens
Database: Rat Genome Database disease ontology annotations
Description: A kidney benign neoplasm that is located in the kidney cortex.
Identifier: DOID:0080615
Synonyms: benign nephroma
Parent terms: is a kidney cortex disease; is a kidney benign neoplasm
Child terms with annotated genes: adult cystic nephroma (1)
Evidence codes: IAGP association of genotype and phenotype

Genes annotated directly (1):
- DICER1 (dicer 1, ribonuclease III): IAGP PMID:24481001
